Organism: Homo sapiens
Source: singleCellBase
Tissue: Colon

Markers, PMID 32066951 (2):
- IRF4 (interferon regulatory factor 4)
- SELL (selectin L)

Cell type: Plasmacytoid dentritic cells, Colon
Papers: Distinct microbial and immune niches of the Human colon
